Set: PMC9174882-EMMM-14-e15816-s004.xlsx-MYC GeneSigs-STAUDT MYC MYC
Species: Homo sapiens
Database: Enrichr library Rummagene transcription factors
Study: PMC9174882
Set type: gene sets mined from supplementary tables of open-access papers
Resource: https://rummagene.com/

Genes (53):
CDC123, MTREX, AKAP10, NPM1, FBXO45, UNG, GMPS, SRP72, GSPT1, ST13P5, FBL, HSP90B2P, BAG1, HMGB1, EIF4G1, NOLC1, DHX15, POLD2, SCARB1, EIF3B, ROCK1, TUBA1A, CYCS, ADSS2, HSPA9,
PHB2, SRPK1, CSTF3, CDK4, IMPDH2, NOP56, GLS, ST13, ENO1, ST13P4, PUF60, THOP1, UCK2, TFAM, NOP2, TRAP1, ETNK1, PSME3, MNAT1, NPM3, DNAJC2, MFSD8, GNL3, SLC38A2, CD164,
NSD2, SNW1, HSP90B1
